M1 macrophage, Lung, Lung Adenocarcinoma
Homo sapiens, CellMarker 2.0

Cell Ontology: CL:0000863
Papers: Single-cell RNA sequencing reveals heterogeneous tumor and immune cell populations in early-stage lung adenocarcinomas harboring EGFR mutations. Oncogene 2020 (PMID 33144684)
Tissue: Lung
Condition: Lung Adenocarcinoma

Marker genes (18):
- CCL5 (C-C motif chemokine ligand 5): experiment (PMID 33144684)
- CCR7 (C-C motif chemokine receptor 7): experiment (PMID 33144684)
- CXCL10 (C-X-C motif chemokine ligand 10): experiment (PMID 33144684)
- CXCL8 (C-X-C motif chemokine ligand 8): reported as IL8; experiment (PMID 33144684)
- CXCL9 (C-X-C motif chemokine ligand 9): experiment (PMID 33144684)
- FCGR1A (Fc gamma receptor Ia): experiment (PMID 33144684)
- FCGR1BP (Fc gamma receptor Ib, pseudogene): experiment (PMID 33144684)
- FCGR1CP (Fc gamma receptor Ic, pseudogene): reported as FCGR1C; experiment (PMID 33144684)
- HLA-DRA (major histocompatibility complex, class II, DR alpha): experiment (PMID 33144684)
- IL12A (interleukin 12A): experiment (PMID 33144684)
- IL12B (interleukin 12B): experiment (PMID 33144684)
- IL1A (interleukin 1 alpha): experiment (PMID 33144684)
- IL1B (interleukin 1 beta): experiment (PMID 33144684)
- IL23A (interleukin 23 subunit alpha): experiment (PMID 33144684)
- IL6 (interleukin 6): experiment (PMID 33144684)
- IRF1 (interferon regulatory factor 1): experiment (PMID 33144684)
- IRF5 (interferon regulatory factor 5): experiment (PMID 33144684)
- TNF (tumor necrosis factor): experiment (PMID 33144684)
